thalamus development (GO:0021794)
Homo sapiens, miEAA, GO Annotations indirect mature

microRNAs (76):
hsa-miR-548o-5p, hsa-miR-548ap-5p, hsa-miR-548a-5p, hsa-miR-2116-3p, hsa-miR-6764-5p, hsa-miR-663a, hsa-miR-4711-3p, hsa-miR-20b-3p, hsa-miR-532-3p, hsa-miR-1915-3p, hsa-miR-548au-5p, hsa-miR-4796-5p, hsa-miR-128-3p, hsa-miR-548az-3p, hsa-miR-6840-3p, hsa-miR-548aq-5p, hsa-miR-4444, hsa-miR-2114-5p, hsa-miR-5582-3p, hsa-miR-4428, hsa-miR-571, hsa-miR-7161-5p, hsa-miR-548ak, hsa-miR-548c-5p, hsa-miR-548j-5p,
hsa-miR-18b-5p, hsa-miR-548y, hsa-miR-548ae-5p, hsa-miR-548ab, hsa-miR-4455, hsa-miR-559, hsa-miR-99b-5p, hsa-miR-6867-5p, hsa-miR-548u, hsa-miR-3613-3p, hsa-miR-548ay-5p, hsa-miR-4726-3p, hsa-miR-5588-3p, hsa-miR-6804-3p, hsa-miR-548b-5p, hsa-miR-218-5p, hsa-miR-4713-5p, hsa-miR-548bb-5p, hsa-miR-4684-5p, hsa-miR-185-5p, hsa-miR-548as-5p, hsa-miR-548w, hsa-miR-4306, hsa-miR-150-5p, hsa-miR-8485,
hsa-miR-18a-5p, hsa-miR-511-3p, hsa-miR-548a-3p, hsa-miR-3675-3p, hsa-miR-4735-3p, hsa-miR-8087, hsa-miR-6077, hsa-miR-548am-5p, hsa-miR-3650, hsa-miR-548i, hsa-miR-548ad-5p, hsa-miR-4644, hsa-miR-6079, hsa-miR-548ar-5p, hsa-miR-574-5p, hsa-miR-7-5p, hsa-miR-548f-3p, hsa-miR-548ar-3p, hsa-miR-548e-3p, hsa-miR-1908-5p, hsa-miR-548h-5p, hsa-miR-548n, hsa-miR-6787-5p, hsa-miR-6499-5p, hsa-miR-3178,
hsa-miR-548d-5p
